Organism: Mus musculus
Source: Enrichr library ChEA 2022
Set type: target genes near binding peaks of a transcription factor in ChIP experiments
Resource: https://maayanlab.cloud/chea3/

Genes (795):
Grp, Aak1, Aasdhppt, Aatf, Abcb1b, Abcg2, Ablim2, Abra, Acat1, Acer2, Acer3, Aco1, Acvr1c, Adam12, Adam22, Adamts6, Adck1, Adcyap1r1, Adk, Adra1a, Afap1l1, Agap3, Agr2, Agr3, Agtpbp1,
Agxt2, Ahr, Akr1b10, AKR1B15, Akr1e1, Aldh8a1, Alg8, Alk, Alkbh8, Alx1, Alx4, Angptl1, Ankhd1, Ankmy2, Ankrd1, Ankrd42, Ankrd69, Anks1b, Ano1, Anxa4, Anxa5, Ap3b1, Apba1, Apbb2, Arap3,
Arhgap28, Arhgef38, Arid3b, Arl5b, Arnt2, Arpp21, Asb10, Asns, Aspn, Astn2, Atp6v0a4, Atp6v0d2, B3galt2, B3gat3, B3gnt6, Bace1, Bach2, Bank1, Bbs4, Bcl11a, Bcl2, Bend6, Best2, Bfsp2, Birc6,
Blmh, Bnip2, Bnip3l, Btg1, C1d, C1QTNF9B, C5ar1, Ca10, Cacng1, Cacng3, Calcoco2, Cald1, Camk2n1, Capn13, Capns2, Caprin1, Casr, Catsperg2, Cblb, Ccdc54, Cchcr1, Ccl1, Ccl11, CCL15, Ccl2,
Cd180, Cd5l, Cd74, Cd82, Cdc42se2, Cdh12, Cdkn3, Cdv3, CEACAM21, Celf4, Cep164, Cer1, Cfhr1, Cga, Cgrrf1, Chchd3, Cib2, Cidea, Cldn10, Clnk, Clrn3, Cnga4, Cnot1, Cnot2, Cnot4,
Cntn5, Cobll1, Colec10, Colec11, Commd1, Comtd1, Coro6, Cox16, Cox18, Cplx4, Cpvl, Creb3l1, Creb3l2, Crebbp, Cry1, Csmd3, CSNK1A1L, Csnk1g3, Csrnp3, Ctbp2, Cwc25, Cwf19l2, Cxcl12, Cylc2, Cyp1b1,
Cysltr2, D130043K22Rik, D5Ertd579e, Dab1, Dagla, Dapk1, Dcaf17, Dcbld1, Dchs2, Ddx52, Dera, Dhrs9, Dhx9, Diaph1, Dlg2, Dlg5, Dlst, Dlx2, Dlx3, Dmrta1, Dnah1, Dnah8, Dnajb14, Dnajb9, Dnajc25,
Dnajc3, Dnm1l, Dpagt1, Dpp4, Dpy19l3, Dram1, Drg2, Dscaml1, Dtnbp1, DUSP13, Dync2h1, Dysf, Dzip1, E2f5, E2f6, E2f7, Efcab5, Efr3b, Eif3h, Eif4ebp3, Elac2, Elf1, Emp2, Enox1, Epb41l2,
Epb41l5, Epm2a, Eps8, Ercc3, Ercc4, Ergic2, Etfa, Etv3l, Evi2b, Exoc3l2, Ext1, Eya1, Fabp5, Fah, Fam168b, Fam180a, FAM183A, Fam91a1, Fanca, Fancf, Fancm, Fap, Fbxl17, Fbxl22, Fbxl4,
Fbxo11, Fbxo30, Fbxw7, Fbxw8, Fer, Fgf3, Fhit, Fjx1, Fmnl2, Fnbp1l, Foxb2, Foxe1, Foxk1, Foxk2, Foxn1, Foxp4, Frem1, Frmd4a, Fscn2, Fsd1, Ftmt, Fut2b, Fxyd6, Fzd1, Gabra2,
Gabrr3, Gad2, Gadl1, Galnt3, Galntl5, Galr1, Gap43, Gas2, Gata4, Gbp2b, Gbp5, Gbp7, Gdf11, Gdpd1, Gfi1, Gfra1, Gimap4, Gipc2, Gkn1, Glul, GLYATL1, Gna14, Gng8, Gnpda2, Gnptab,
Gopc, Gosr1, Gpd2, Gpr45, Gpr63, Gpr83, Gprc5b, Grb14, Grik3, Grik4, Grip2, Gtf2a2, GTF2IRD2B, Gucy1a2, GYPB, GYPE, Hbegf, Hbs1l, Hc, Herc1, Heyl, Hmx1, Hnf1b, Hnrnpc, Cpd,
Hs6st3, Hsd17b4, Hsd17b7, Hspa12a, Hspa4l, Hspa9, Hspb8, Htr1a, Htr4, Htr7, Iah1, Ibsp, Ibtk, Id2, Ide, Ifna14, IFNW1, Igf1r, IGFL2, Ikzf4, Il10ra, Il1r1, Il1r2, Il1rl2, Il22ra2,
Impg2, Insr, Ints6, Iqcf3, Irx1, Isg20, Itga6, Itga7, Itgal, Itgb8, Itsn2, Iws1, Jun, Katnal1, Kcna4, Kcnf1, Kcnh5, Kcnh8, Kcnj3, Kcnk16, Kcnk5, Kcnma1, Kcnn3, Kctd10, Kctd15,
Kctd4, Kdm2a, Kdm4a, Kif27, Kif2b, Klf12, Klhl33, Kras, Krr1, Krt71, Krt74, Lama2, Lamb1, Lamc1, Lamc2, Larp1b, Lcor, Lctl, Dld, Lgals9, Lmo2, Lmo4, Lpl, Lrguk, Lrp8,
Lrpprc, LRRC37A2, Lrrc59, Lrrfip2, Lrriq1, Lrrtm2, Lsm14a, Ltbp4, Mab21l2, Macf1, Bap1, Mal2, Map3k12, Map7, Mapk8ip1, Mbd3l1, Mc1r, MCHR2, Me3, Mettl14, Mfsd2b, Mgat4c, Mgll, Mgrn1, Mgst1,
Minpp1, Mipol1, Mllt1, Mmab, Mmp16, Mrpl27, Mrps15, Mrps16, Msra, Mta2, Mtss1, Muc15, Muc16, Mybpc1, MYEOV, Myh11, Nmi, Myo1h, Myo7b, Myof, Myoz3, Nampt, Nanos1, Nap1l4, Napg,
Nav2, Nav3, NBPF10, Nck1, Ndrg4, Ndufb9, Ndufv1, Neb, Nek4, Nek9, Nell2, Neo1, Neurod4, Neurod6, Nf1, Nfyb, Nipal1, Nipbl, Nkx2-6, Nlk, Nln, Nmb, Npas1, Npl, Nr1h4,
Nr2e1, Nr2f1, Nr3c1, Nrtn, Nrxn3, Nsf, Nsun6, Nsun7, Nt5c1b, Nubp1, Nuf2, Nxph3, Ocel1, Ogfrl1, Olfml2b, Oma1, Omd, Omg, Onecut1, Onecut2, Or10k2, Or10q1, OR10T2, Or10w1, OR13F1,
Or1a1, Or2h2, OR2J2, OR4A5, Or51e2, OR52A1, Or52b4, Or52e2, Or52e4, Or56b1, Or5k1, Or9q1, Orai3, Osbpl9, Osr1, Ostf1, P2ry1, P2ry2, Pah, Paip2, Panx1, Papss1, Parp2, Parp4, Pawr,
Pbrm1, Pcf11, Pclo, Pcsk6, Pdlim5, Pebp1, Pfdn1, Phf21a, Phospho1, Pias4, Pak1, Plb1, Plce1, Plekha7, Pnlip, Pnma2, Pogk, Polq, Pom121l12, Pomc, Pot1a, Pou1f1, Pou3f2, Ppic, Ppif,
Ppp2r2a, Ppp2r2c, Ppp3ca, PRAMEF7, Prg4, Prkcsh, Prl, Proc, Prom1, Prpf18, Prr15, Prr23a1, Prss23, Cap1, Psmg4, Ptbp2, Ptger2, Pgf, Ptgr1, Ptpn11, Ptprq, Ptprs, Ptprz1, Pxk, Pygl,
Qsox1, Qtman, Rab11fip5, Rab38, Rab3b, Rab3d, Rab8b, Ralgps2, Ranbp3, Rasa1, Rasgef1a, Rasl10b, Rassf8, Rbbp6, Rdh14, Rgs4, Rhoh, Rims1, Riok2, Riok3, Ripk2, Rnaseh1, Rnf11, Rnf183, Snurf,
Rock2, Rpgrip1, Rpl31, Rpl7, Rpp14, Rps3, Rptor, Rrm1, Rttn, Rundc3b, Ryr1, Sack1b, Safb, Samd4, Scamp1, SCGB1D2, Scgb2a2, Scn9a, Scnn1b, Scnn1g, Scrn1, Sec63, Selplg, Sema5b, Sema6a,
Serp2, Serpinb2, Serpinc1, Serpine3, Sestd1, Setd6, Setd7, Sfmbt2, Sfxn5, Sgcz, Sgms2, Sh2b3, Sh2d7, Slc10a6, Slc16a6, Slc18a1, Slc1a4, Slc23a1, Slc25a19, Slc30a6, Slc35b3, Slc35b4, Slc38a6, Slc38a7, Slc7a11,
Slc8a3, SLCO1A2, SLCO1B1, Slco5a1, Slfn5, Slit1, Smad6, Smarcc2, Smc5, Snx18, Snx32, Socs6, Sostdc1, Sox1, Spaca1, Spaca3, Spata13, Spop, Spry1, Srd5a2, Srebf1, Ssbp3, Ssh1, St8sia6, Stab2,
Stag1, Stam, Stambpl1, Steap4, Strap, Suclg1, Sumo2, Supt16, Sycp3, Synrg, Syt10, Syt16, Tacr1, Tada1, Taf3, Tas2r130, Tbc1d23, Tbc1d2b, TBC1D3G, Tbc1d4, Tbpl1, Tbx18, Tcf7l2, Tdrd3, Tecta,
Tekt5, Tesc, Tfcp2l1, Thsd1, Tll2, Tlr9, Tm2d3, Tm9sf2, Tmco5a, Tmem100, Tmem107, Tmem108, Tmem177, Tmem196, Tmem215, Tmem45a, Tmigd1, TMIGD2, Tmprss13, Tmprss5, Tmx1, Tmx2, Tnc, Tnfsf18, Tnfsf4,
Tnip1, Lcp1, Tpbg, Tpst1, Traf1, Traf3, Trat1, Trim39, TRIM48, Trim9, Trmt5, Trpm1, Trpc7, Tsen54, Tspan13, Tspan9, TSSK1B, Ttll5, Ttll6, Tubgcp3, Txk, Txnrd3, Ube2q2, Ube2u, Ube2w,
Ubl7, Uchl1, Uchl5, Uggt2, Uqcrfs1, Usp10, Usp24, Utrn, Vash1, Vav3, Vdac2, Vim, Vps13a, Vps13c, Vps36, Vps41, Wdr62, Wdr70, Wipf3, Wnt11, Wnt3, Wt1, Wwox, Xrn1, Xrra1,
Yars2, Ylpm1, Ypel5, Ywhaq, Zbtb37, Zbtb5, Zbtb7a, Zbtb7b, Zc3h12a, Zc3h4, Zdhhc17, Zfand3, Zfp326, Zfp423, Zfp532, Zfp568, Zfp592, Zfp637, Zfp652, Zfp697, Zfp750, Zfp770, Zfp800, Zfr, Zfyve1,
Zkscan2, ZNF189, ZNF292, ZNF311, ZNF331, ZNF385D, ZNF397, ZNF43, ZNF443, ZNF485, ZNF525, ZNF558, ZNF600, ZNF658, ZNF709, ZNF804B, ZNF835, Znrf4, Zscan12, Zscan20

Set: IRF4 20064451 ChIP-Seq CD4+T Mouse
Study: PMID:20064451
